GO term: parturition
Species: Homo sapiens
Database: Gene Ontology annotations
Description: The reproductive process in which the parent is separated from its offspring either by giving birth to live young or by laying eggs.
Identifier: GO:0007567
Synonyms: giving birth
Parent terms: is a multi-organism reproductive process; is a multi-multicellular organism process
Child terms with annotated genes: maternal process involved in parturition (3); fetal process involved in parturition (2)
Aspect: biological process
Evidence codes: IDA direct assay; IEA electronic annotation; NAS non-traceable author statement; TAS traceable author statement

Genes annotated directly (8):
- CRH (corticotropin releasing hormone): involved in, TAS PMID:7585095
- CRHR1 (corticotropin releasing hormone receptor 1): involved in, TAS PMID:10598591
- HPGD (15-hydroxyprostaglandin dehydrogenase): involved in, IDA PMID:15531523
- MAFF (MAF bZIP transcription factor F): involved in, TAS PMID:10527846
- MMP2 (matrix metallopeptidase 2): involved in, IEA
- PLA2G4B (phospholipase A2 group IVB): involved in, NAS PMID:10085124
- PLA2G4C (phospholipase A2 group IVC): involved in, NAS PMID:10085124
- PTGFR (prostaglandin F receptor): involved in, TAS PMID:9918852

Further genes annotated to more specific terms (5):
CYP1A1 EDN1 OXT OXTR PTGER1
